Organism: Homo sapiens
Source: Enrichr library Jensen COMPARTMENTS
Set type: proteins located in a subcellular compartment
Resource: http://compartments.jensenlab.org/

Genes (92):
ACTA1, ACTR1A, ACTR1B, ACVR1, ACVR1B, ACVR1C, ACVR2A, ACVR2B, ADAM15, ALK, ATF6B, BAMBI, BMP2, BMP3, BMP4, BMP5, BMP6, BMP7, BMPR1A, BMPR1B, BMPR2, CDKN1A, CDKN2B, COL14A1, CSF1,
CYP11A1, CYP17A1, CYP26B1, DAZL, EGLN3, EIF2B5, ELAVL2, FAP, FBXO32, FOLR2, FSHB, FST, FSTL3, GATA5, GDF11, GDF5, GDF9, GNRHR, H3C1, H3C10, H3C11, H3C2, H3C4, H3C7, H3C8,
HOXA10, HYLS1, IGSF1, IL3RA, INHBA, INHBB, MAPK11, MSLN, MSTN, MYH4, NCOA3, NOG, OMD, ORM1, PAX4, PER2, PER3, PTPRE, RPS6, RRAGA, SERPING1, SLIT2, SMAD1, SMAD2, SMAD3,
SMAD4, SMAD5, SMAD6, SMAD7, SMAD9, SMURF1, STRA8, TGFB1, TGFB2, TGFBR1, TGFBR3, TGFBRAP1, TNFSF13, TNP1, TNP2, UBR2, ZFYVE9

Gene list: Activin receptor complex
